Relations of Homo sapiens TRPC1 in MSigDB transcription factor motif sets, through Pathway Commons

TRPC1 has its expression controlled by ATF2; ATF6; CREB1; E4F1; JUN; MYB; SP1; TFAP2A; TFAP2C.